Organism: Homo sapiens
Source: DISEASES (Jensen lab), knowledge channel; confidence from 1 to 5

Genes annotated directly (1):
- GNPTAB: confidence 5, MedlinePlus

Term: mucolipidosis II alpha/beta
A mucolipidosis that is characterized by short stature, skeletal abnormalities, cardiomegaly, and developmental delay, caused by a defect in proper lysosomal enzyme phosphorylation and localization, which results in accumulation of lysosomal substrates, and that has material basis in homozygous or compound heterozygous mutation in the GNPTAB gene.
Identifier: DOID:0080070
Synonyms: ICD; I-cell disease; I-cell diseases; inclusion-cell disease; mcolipidosis II alpha/beta; ML II
Parent terms: is a mucolipidosis; is a glycoproteinosis; is a Multiple Abnormalities
